# BACH1 (BTB domain and CNC homolog 1)

Organism: Homo sapiens
Source: ChEA3 tissue library, adipose
Content: genes co-expressed with the factor in samples of this tissue

Co-expressed genes (300):
SLC4A7 RLIM TATDN2P2 TASOR2 RPS20P15 RP11-274J7.3 CHD1 ZNF516 ATP13A3 ZBTB21 EXOC8 ZNF484 AFF4 RPL3P6 NUFIP2 ANKRD28 OTULIN ARL5B USP38 RPL4P6 HEATR1 SETX FNDC3A POGK TP53BP2
BIRC6 RANBP2 ZNF460 CDK17 HYCC1 ZNF805 SLC2A3 ABL2 MCL1 TAF4B SPRED1 RASSF8 PPP1R15B MARK2P8 IL1RAP MFHAS1 ADAM17 ZBTB38 DYNLT4 ERCC6L2 TVP23CP1 CHSY1 TRPM7 DNAJC13 NEK10
AC073052.1 RP11-745A24.1 BLTP3B PRKDC ZZZ3 JMJD1C CLTC SACS G3BP1 TEX10 ATP11C DHX8 DIP2B AC096921.2 MAN2A1 TRIO TUT7 RIF1 RBM12 ATM SGMS2 ZDBF2 MDN1 PLK3 RPL21P23
UTP20 ZNF8-ERVK3-1 RP11-631M21.7 CHML DOCK10 PSME4 ADNP2 RAPGEF6 ZBED6 VMP1 TAF2 ZNF451 RLF ZNF800 PANX1 MSH6 RP11-631M6.3 SLC35F5 ZNF81 RP5-916O11.3 SLFNL1 UTP25 RP11-792A8.3 SOCS6 BRCA2
SOCS5 BARD1 PGAP1 DYNC2H1 TOGARAM1 EID3 N4BP2 FNDC3B TP53BP1 SPG11 RP11-16E23.4 GTF3C4 VCAN FOSL2 PSD3 ZNF644 BNC2 AHNAK2 MIB1 RP11-436M15.1 TPP2 MYO1E DNM1P47 ZBED4 TMEM33
LIG3 RBM15 KLHL11 ATP8B2 TCP11L1 DDX21 WASHC4 PRKCE RPSAP6 LONRF3 ZC3H12C ZBTB24 ZBTB43 RP11-506H20.2 PLCG2 RPS16P5 UGDH PUS7L UBR5 HECTD1 KDM5A TAS2R31 NUP153 RP11-709A23.2 ZBTB11
AP004290.1 KDM4C NUP58 AHR SKIL MYC SPTY2D1 PSMD10P1 ADAM10 CBLB CAMSAP2 PAQR3 DSE KLF12 NOTCH2 DST GNAI3 SLC7A5P1 AC002543.2 SRFBP1 USP9X LHFPL2 TMPPE RP11-384A12.1 EPG5
TRIP12 LTN1 NIBAN1 SNRPGP18 PPP4R1 EML4 PCNX4 SLC9A7 TAS2R64P RP5-979D14.1 RPL7AP65 TENT5A RAB8B CDK6 SLC38A9 CAND1 SLC26A2 ADAMTS1 UBR1 DLC1 NUP98 RALGAPA1P1 NDUFA9P1 TMEM65 RPL12P31
FEM1C DNAJC3 ATG2B CEP170 AC002366.3 NF1 ARHGAP5 ADAMTS4 MED13 DPY19L3 SNX30 DYNC1H1 PTBP3 MARCKSL1P1 UGGT2 UBE3A SYNJ2 NCOA3 DSEL EIF2AK4 BMP2K SMCR8 EIF4EP1 USP32 TOR1AIP2
S1PR3 TAS2R43 PDS5A STK17B TNKS ABHD2 ITGA4 GLIS3 LPIN2 CCNT1 XPO4 OSBPL8 REV3L CSNK1A1 NPAT RP11-767L7.1 RELL1 ZNF286A LMNA MFAP3 ACAP2 SLC38A2 RP11-123C21.3 MED17 BTBD18
DOCK7 IQGAP1 PLAUR GRIK1 EDEM3 PRDM5 GNL3L ICE1 RP11-345I18.1 PHF20L1 MTAP PPRC1 PTAR1 DIS3 TNFRSF19 LDLR SOCS4 PPP2R3A CEMIP2 CHST11 IPO7 BCAT1 RP11-737O24.3 RPL36AP41 B3GALNT2
GNB4 HOMER1 FBXO34 KIAA0825 TXLNA XRN2 VCPIP1 WDFY3 PHB1P2 GNA13 RP11-271C24.3 ANGPTL3 ZNF699 PAFAH1B2 C11orf91 NOC3L RP11-3K24.3 RPS20P22 DOCK5 SGTB RP11-21M7.2 UHRF2 URB1 EFR3A EDEM1
